pigment accumulation
Mus musculus, Gene Ontology annotations

The aggregation of coloring matter in a particular location in an organism, tissue or cell, occurring in response to some external stimulus.

Identifier: GO:0043476
Synonyms: pigment accumulation in response to external stimulus
Parent terms: is a response to external stimulus; is a pigmentation
Child terms with annotated genes: pigment accumulation in tissues (1); cellular pigment accumulation (13)
Aspect: biological process
Evidence codes: IMP mutant phenotype

Genes annotated directly (2):
- Ugt1a1 (UDP glucuronosyltransferase 1 family, polypeptide A1): acts upstream of or within, IMP PMID:33961837
- Abcc1 (ATP-binding cassette, sub-family C member 1): acts upstream of or within, IMP PMID:16458308

Further genes annotated to more specific terms (14):
Ankrd27, Ap1g1, Ap1m1, Ap3d1, Bloc1s3, Bloc1s5, Bloc1s6, Cd63, Krtap21-1, Oca2, Rab32, Rab38, Shroom2, Shroom3
